way
Homo sapiens, Harmonizome dataset GeneRIF Biological Term Annotations

Set type: biological term
Association: gene-biological term associations from literature-supported statements describing functions of genes
Measurement: association by literature curation

Genes (288):
PIAS3, TNIK, HMOX1, MIR221, PROC, NPM1, CGA, IL12B, NFE2L2, GGA2, FSHR, ERBB2, HSP90AA1, VTN, BECN1, CDH1, APP, VWF, STAR, IRS1, ABCB1, AGT, PARVA, WNT1, FAS,
TP53BP2, MAEL, NR3C1, THBD, RGS7, EIF2AK2, DKK1, DNMT3B, TGFB1, CNR1, BCL2A1, MYO5A, CUX1, PREP, GGA3, IDH1, GNAQ, CYP3A4, ANXA2, TAP2, NR1I2, TSSK3, MEF2A, CLEC7A, PLA2G6,
ADIPOQ, ALX4, PLCG1, CUL4A, SCN9A, IRS4, PTPN6, INHBB, RAC1, FLT3, TP53, PIK3CA, CXCL8, MRPS12, MIR155, CD4, SCN1B, IKBKB, XIAP, IGF1, EFNB2, SARS2, PROX1, SERPINB5, CASP9,
IFNGR2, RAG2, TYMS, APOE, SCN1A, RACK1, CD59, NTSR1, NCK1, MYC, ROBO1, MYLK2, MAPK7, MIR125A, HSF1, NOX5, ARHGEF25, CGB3, PMS2, BACE1, MIR21, CYP4V2, BUB1B, BIRC8, TPT1,
ABCB4, VEGFC, SYT14, PECAM1, SKI, SCGB1A1, SIRT1, BRCA1, RUBCN, CXCR4, CASR, CCR5, TCF3, BST2, JAK2, PYY, ANO10, RAG1, HMGA2, ADA, HSPA1B, KCNK9, CD40LG, GAS5, UPF1,
CLGN, CEBPB, UHRF1, MTA1, HSPA1A, P2RX7, TNFSF10, NCBP1, HSPBP1, LGALS7, MTTP, VEGFA, EPO, PRL, AMY1A, ACTG1, IL1B, ITGAV, CAND1, EGFR, TP53BP1, BCL2, MIR193B, SCARB1, LSS,
AGO2, POU1F1, KRAS, DIABLO, FGA, SDC4, PTPN22, DLK2, DARS2, MAOA, SLC6A4, MTA2, EP300, SNCA, MTHFR, GSS, STAT3, PTEN, SKIL, SCN5A, IL15, DAO, CALR, PAX6, FAM3A,
ATP2A2, LDLR, HDAC6, SGTA, GGA1, SRD5A2, KRT8, AKT1, USP8, CUL1, CLDN5, PKIB, IL4R, ID1, NFKB1, PCSK9, IL24, CTNNB1, TERT, SPRR2A, HFE, LEPR, TGFB2, MBL2, S100A6,
CAMP, NAMPT, IL6, PTGS2, KIT, INS, HDAC1, CD177, MAPK1, AICDA, F2R, NR1H4, RNF41, PDCL, SOD3, CR2, MAPK3, CALM1, VEGFD, DAOA, KCNQ2, TLR2, OPA1, KIR2DS1, AR,
FOXO1, HSD11B1, HSPA2, PPARA, MIR503, BDNF, PLIN3, TLR4, KCNN4, PIGR, TNF, ABCA1, CTLA4, SPHK1, SLC6A3, IL2, F2, CCL2, MDM2, TTN, CEP350, CDH2, SLC4A1, PRIMA1, CRP,
SMAD7, TGM6, MMP2, BLCAP, MPO, HTR1A, RHOA, B2M, DIAPH1, CAMKK2, HRH4, BIRC5, FOXP1, LRRK2, PPARG, PTBP1, MAP2K5, WIF1, PLXNB3, INHBA, HNF1B, WWC1, MET, PTK2, GNB5,
DPP4, CUL4B, CDKN1A, ITGB7, NGF, HERPUD1, HLA-G, POU5F1B, OPRM1, DDA1, TAP1, TRPV1, TNFSF4
